regulation of lignin biosynthetic process
Arabidopsis thaliana, Gene Ontology annotations

Any process that modulates the frequency, rate or extent of lignin biosynthetic process.

Identifier: GO:1901141
Synonyms: regulation of lignin anabolism; regulation of lignin biosynthesis; regulation of lignin formation; regulation of lignin synthesis
Parent terms: is a regulation of secondary metabolite biosynthetic process; is a regulation of phenylpropanoid metabolic process
Regulates: regulates lignin biosynthetic process
Child terms with annotated genes: regulation of syringal lignin biosynthetic process (2)
Aspect: biological process
Evidence codes: IGI genetic interaction; IMP mutant phenotype

Genes annotated directly (12):
- ABCG29 (pleiotropic drug resistance 1): acts upstream of or within, IMP PMID:22704988
- AT1G61590 (Protein kinase superfamily protein): acts upstream of or within, IMP PMID:27455051
- AT3G55580 (Regulator of chromosome condensation (RCC1) family protein): acts upstream of or within, IMP PMID:26393916
- BCB (blue-copper-binding protein): acts upstream of or within, IMP PMID:26393916
- MSBP1 (membrane steroid binding protein 1): acts upstream of or within, IMP PMID:29725099
- MYB20 (myb domain protein 20): acts upstream of or within, IGI with MYB42, MYB85, MYB43 PMID:31871072
- MYB42 (myb domain protein 42): acts upstream of or within, IGI with MYB20, MYB85, MYB43 PMID:31871072
- MYB43 (myb domain protein 43): acts upstream of or within, IGI with MYB20, MYB42, MYB85 PMID:31871072
- MYB85 (myb domain protein 85): acts upstream of or within, IGI with MYB20, MYB42, MYB43 PMID:31871072
- UKL2 (uridine kinase-like 2): acts upstream of or within, IMP PMID:21828290
- WRKY13 (WRKY DNA-binding protein 13): acts upstream of or within, IMP PMID:26025534
- XIP1 (Leucine-rich repeat transmembrane protein kinase family protein): involved in, IMP PMID:21853254

Further genes annotated to more specific terms (2):
- AtMYB103 (myb domain protein 103)
- PRX52 (Peroxidase superfamily protein)
